GO term: citrate transport
Species: Homo sapiens
Database: Gene Ontology annotations
Description: The directed movement of citrate, 2-hydroxy-1,2,3-propanetricarboxylate, into, out of or within a cell, or between cells, by means of some agent such as a transporter or pore.
Identifier: GO:0015746
Parent terms: is a tricarboxylic acid transport
Child terms with annotated genes: mitochondrial citrate transmembrane transport (1)
Aspect: biological process
Evidence codes: IBA biological aspect of ancestor; IDA direct assay; IEA electronic annotation; IMP mutant phenotype; ISS sequence or structural similarity

Genes annotated directly (5):
- SFXN5 (sideroflexin 5): involved in, IBA
- SLC13A2 (solute carrier family 13 member 2): involved in, IEA
- SLC13A3 (solute carrier family 13 member 3): involved in, ISS (has target start location external side of plasma membrane; has target end location cytoplasmic side of plasma membrane); IBA
- SLC13A5 (solute carrier family 13 member 5): involved in, IDA PMID:12445824; IDA (has target start location external side of plasma membrane; has target end location cytoplasmic side of plasma membrane) PMID:21264516; IDA (has target start location external side of plasma membrane; has target end location cytoplasmic side of plasma membrane) PMID:26176240; IDA PMID:26324167; 4 more
- SLC35G1 (solute carrier family 35 member G1): involved in, IEA

Further genes annotated to more specific terms (1):
SLC25A1
